Organism: Canis lupus familiaris
Source: Gene Ontology annotations
Aspect: biological process
Evidence codes: IEA electronic annotation

Genes annotated directly: involved in, IEA (4):
- A0A8I3P898
- CRHBP (corticotropin releasing hormone binding protein)
- GNRHR (gonadotropin releasing hormone receptor)
- GPR173 (G protein-coupled receptor 173)

GO term: cellular response to gonadotropin-releasing hormone
Any process that results in a change in state or activity of a cell (in terms of movement, secretion, enzyme production, gene expression, etc.) as a result of a gonadotropin-releasing hormone stimulus. Gonadotropin-releasing hormone (GnRH) is a peptide hormone responsible for the release of follicle-stimulating hormone (FSH) and luteinizing hormone (LH) from the anterior pituitary. GnRH is synthesized and released by the hypothalamus.
Identifier: GO:0097211
Synonyms: cellular response to GnRH; cellular response to gonadotrophin-releasing hormone
Parent terms: is a cellular response to peptide hormone stimulus; is a response to gonadotropin-releasing hormone
